MAP4
Homo sapiens, Probes & Drugs

Targets (7):
- GRM4 (glutamate metabotropic receptor 4): antagonist; biochemical pActivity 4.6
- CYP1A2 (cytochrome P450 family 1 subfamily A member 2): biochemical pActivity 4.4
- ALDH1A1 (aldehyde dehydrogenase 1 family member A1): biochemical pActivity 4.4
- GRM7 (glutamate metabotropic receptor 7): antagonist
- GRM6 (glutamate metabotropic receptor 6): antagonist
- MAPT (microtubule associated protein tau): biochemical pActivity 4.85
- GRM8 (glutamate metabotropic receptor 8): antagonist; biochemical pActivity 6.35
